# ZNF12 (zinc finger protein 12)

Organism: Homo sapiens
Source: ChEA3 tissue library, circulatory
Content: genes co-expressed with the factor in samples of this tissue

Co-expressed genes (300):
OXR1, FER, ZBTB41, RBAK, BTAF1, PJA2, RLF, MED13, SH3YL1, ZNF441, WDR5B, UBR2, CLK4, FBXL3, ERBIN, PPP1R12A, DMXL1, UBE3A, ERCC6L2, ZDHHC17, KIF27, ZNF160, KLHL15, ZNF84, ZBTB11,
USP33, ZDBF2, ZNF654, KIDINS220, ZFP28, KDM3A, ZBTB1, HECTD2, BLTP3B, ZNF528, RUFY3, RNF217, CREB1, ACAP2, PTAR1, CEP120, ZNF25, ZNF841, MLH3, FBXL4, TOGARAM1, ZNF615, SP3, ZNF189, PPP4R2,
DYRK2, FSD1L, LONRF1, TAOK1, SPAG9, PPM1A, ZSCAN29, JAK2, KMT5B, MYO9A, NPHP3, ATXN1, LTN1, ZHX1, BLTP1, STAM2, TDRD3, PHF3, ZNF605, SOCS6, NCOA3, ZNF470, IBTK, HCFC2, RBM27,
ZMYM6, XRN1, NEK1, ARID2, TASOR, ZKSCAN8, NBEAL1, FBXO3, MIA3, MORC3, ZNF639, DOP1A, ANKRD13C, SLC25A36, CPLANE1, DCUN1D4, POLK, WDR89, PIKFYVE, FRS2, CNTLN, UBR5, CHD9, CNST, SLC25A46,
ZRANB1, TRPM7, SBF2, IFT80, TNKS, PPIP5K2, CEP350, ZNF594, NUFIP2, RIC1, USP45, ZNF548, ATF2, FEM1B, TULP4, TUBE1, MON2, SAMTOR, TBCEL, OSBPL8, ZYG11B, SNX13, ZNF780B, CRYBG3, DIS3,
STAG1, BRWD1, SMAD5, FBXO30, DYNC2I1, ZNF140, ZFYVE16, APPBP2, USP9X, TUT7, STXBP5, RHOT1, WHAMMP2, SMAD4, RAB11FIP2, ZNF638, ATAD2B, CFAP97, ANKRD26, NCOA2, ZNF148, ZNF644, RP11-274B21.1, ZNF44, VPS54,
C21orf91, TRIQK, TRIM23, TBC1D12, APPL1, TBC1D23, TBL1XR1, PRDM5, ELF2, METTL15, AUH, SETX, ZMYM2, CCNT1, NF1, ZNF224, CREBZF, ZNF252P, TAPT1, SPEF2, RGPD8, AFTPH, ZC3H11A, SMC5, BBX,
MKLN1, MINDY2, MIB1, DYRK1A, AZI2, ZNF549, LEMD3, SPG11, PRKD3, PTPN4, PCNX1, JMY, ZNF264, RLIM, MED13L, PHF20L1, USP34, USP47, TRAPPC11, RIF1, TRAPPC8, TCP11L2, ZMYND11, KANSL1L, BEND6,
RAB3GAP2, PIBF1, NR3C1, ARHGAP42, ZNF322, SOCS5, ZNF426, TENT5A, PPP4R3B, VCPIP1, ZNF292, ZNF780A, ZNF510, CCDC91, ZNF776, USP37, ZNF197, ALMS1, RYK, ZNF225, TTBK2, KAT6B, MFN1, ZZZ3, DTWD1,
PIK3C3, ZBTB38, CHM, HELZ, TTC14, KLF12, ZBED6, UBR1, PURA, MAP2K4, EGLN1, THUMPD1, KDM4C, GOLGB1, DENND4C, ZNF24, CEP95, S100PBP, EIF2AK3, IGIP, HEMK2, SERINC1, PDZD9, SLC60A2, DMTF1,
RMP64, CACUL1, PYGO1, ZNF451, VPS13A, RAPGEF6, TRMT13, ZNF280D, DICER1, DNAJB14, TSNAX, XIAP, LYST, UGGT2, RASAL2, DST, CTDSPL2, KIAA0825, UBR3, CCDC144BP, CLOCK, NRIP1, HAPSTR1, ZBTB44, TRIM33,
ZNF621, CHD6, UBXN7, STK3, LPGAT1, SOS1, TEX9, ZNF354C, MYSM1, CCDC186, TBCK, PIK3CA, MBNL2, ZNF808, SOS2, WDR19, ESCO1, LRIG2, SHPRH, STX17, ARHGAP12, DZIP3, ZNF514, ZNF37A, EFCAB13
